# bursitis

Organism: Homo sapiens
Source: Harmonizome dataset DISEASES Text-mining Gene-Disease Association Evidence Scores
Set type: disease
Association: gene-disease associations from automated text-mining of biomedical literature
Measurement: association by text-mining

Genes (54):
PHB2, SH3BP5, PIN4, SIK1, PRAMEF20, CRP, ARSL, CA10, TRIM47, LIF, BCKDHA, LHB, SZRD1, B2M, CCL20, ANKH, EHF, MGAM, COL2A1, ACSL1, MATN3, HMGA2, OR10R2, IL1B, WIPF2,
ALPG, ALPP, ALPL, EXT2, PTGS2, PRG4, CLEC3A, CLEC2B, TAC1, CLEC10A, OR10T2, APCS, FIP1L1, SPTA1, IL1RN, MMP3, PNP, MMP1, NPS, SMUG1, MMP12, MRAP, CD83, CYP2B6, HTR3A,
HLA-A, HP, HPR, POMC
